Organism: Mus musculus (genes given as human orthologs)
Source: Harmonizome dataset MPO Gene-Phenotype Associations
Set type: phenotype
Association: gene-phenotype associations from phenotyping studies of knockout mice
Measurement: association by various assays depending on phenotype

Genes (595):
MIR155, SIAE, SLC19A1, TAC4, ASXL1, INPP5D, RORC, MAML1, CRLF2, SIRT6, DOCK8, VAV1, SH2D2A, RIF1, PMS2, NEDD4, S1PR2, IL15RA, IRF8, IL2, CCR9, CD7, CD81, UNC93B1, GAPT,
WAS, SOX13, HRH1, MDM2, UNG, CD40LG, MMP9, TWSG1, RIPK2, B3GNT2, SOX4, PRKCD, CBX2, IL17F, LILRB3, ACKR4, IRF2, PIM2, G6PC2, HSH2D, CD8A, FYN, SH2B2, TNFRSF25, ABL1,
SYK, CBFB, KITLG, ITK, TYK2, MTOR, APLF, KLRK1, VAV2, FZD9, STAT2, NOTCH1, GFI1, DUSP4, CD226, STK4, MCL1, IFNGR2, TNFRSF4, SLA, JAG2, PTGS2, CD5, RNF128, THEMIS,
VPREB1, EIF2AK2, ERAP1, PGM3, ARHGEF1, IRAK4, TCF12, GADD45G, EWSR1, IGKC, DIAPH1, BLNK, TYROBP, JAK3, SASH3, PPP3CA, IL23R, LRFN2, BCL10, PICALM, RELB, S1PR5, TERC, BTK, POU2AF1,
AKAP13, SPTA1, ELF1, GADD45B, RPL22, LSP1, MCM4, LY96, IL11RA, TNFSF10, NCAPH2, TUSC2, BCL6, MTSS1, IL1R1, IL21, POLQ, TDP2, ARHGDIB, CTSD, RUNX1, IL13, LEP, SLC39A3, BIRC2,
MAPK9, PFDN1, FCER1G, TPP2, HLA-DQB1, LAT2, NQO2, SOCS1, CDK6, CD19, AFF1, UBE2N, MSI2, ICOS, MMP19, HR, TNFRSF21, MDC1, CD5L, IL6, PKN1, TOX, NFKB2, PGAP3, MAPK8,
NCOA3, FAS, CD79A, CBLB, TNFRSF13C, LBR, SLX4, LY9, BST1, RUVBL2, PLCL2, SKAP1, TNFRSF9, CDH17, IGHM, EBF1, CD276, CCR7, ZBTB7A, OTUD7B, MARK2, KLF13, RFTN1, TRAF2, CTLA4,
BCL6B, MAP3K8, IFNB1, LAT, RGS13, CD274, TNFRSF18, CISH, CARD11, CBFA2T3, PIK3R1, PPARG, PARL, CD80, POLM, TCF4, CUX1, MAVS, BCL2L11, ETS1, LIF, KMT2E, CIITA, DEF6, E2F4,
TRAF5, CD36, BMAL1, RAP1A, FOXN1, PTCRA, SKIL, SPNS2, BCL3, IL4, CD44, MAP4K1, CCR5, FLI1, REV1, TIGIT, RC3H1, ID3, CARMIL2, ARID3A, MRE11, TIPE2, PAX1, COL10A1, CD22,
DOK1, HLA-A, IL17A, PRKCB, ZAP70, TICAM1, CXCL12, CTSE, HTRA2, PRKDC, DOCK2, CD72, DUSP10, NLK, CDKN1A, SKP2, PLCG2, RAG2, EXO1, SAMSN1, NDFIP1, TRIM21, SERPINI2, APPL1, NOS2,
KSR1, CD79B, ADCYAP1, IL10, ZEB1, ATM, PRKCE, BCL2, MYB, SELL, PSME3, ZBTB1, CDKN2A, FLT3LG, NCOR1, LYN, PIK3CG, CYLD, RAC2, DTX1, PTGER4, GNRH1, IL20RB, IGLC1, MAP3K14,
TNFRSF1B, TSPAN32, ST8SIA1, CD1D, SEMA4D, PRF1, CORO1A, CCL5, ELK4, E2F2, SFN, BMF, MAPK14, CD74, PTPRCAP, COMMD3-BMI1, RNF8, BHLHE41, ITPKB, CCNB2, TNFSF12, SH3BP2, KLHL6, ZC3H12D, PTPN2,
ARHGEF6, GADD45A, GATA3, CD83, CD2AP, IL27RA, GNAI2, PIK3CD, ESR1, NFKBIE, MBP, RRAS2, TRAF6, CD28, PELI1, FNIP1, REV3L, CACNB4, ICOSLG, HLA-DMA, GRAP, BHLHE40, GRAP2, IL15, FCAMR,
FASLG, GLB1, RHOH, NOD2, BCL11A, SWAP70, GABPB2, RELA, PTGER1, POU2F2, BUB1B, MARCHF1, TBC1D10C, ITGAX, BANK1, CD8B, RGS2, HAVCR2, TNFSF13B, GON4L, TRAF3, HIVEP3, IRF1, TSHR, FOS,
POLL, CD48, TCF7, SH2D1A, HNRNPLL, PAWR, MXI1, CCR6, PTPRC, CCR2, EPHB6, ITGB2, SPN, MAPK3, RUNX3, CR2, IKZF1, BIRC3, PLAU, FES, HELLS, NUP98, PKNOX1, TLR4, IL23A,
IL2RB, PAX5, C3AR1, REL, CD247, WIPF1, FCER2, S1PR1, LEPR, SPEN, LYL1, NCKAP1L, AIRE, RAG1, SPI1, LAPTM5, BCL11B, LAMA2, KAT6A, DNMT3B, NFIL3, SNAI2, TNFRSF11B, TRAF3IP2, CD300C,
STAT1, ELF4, MTA2, PDCD1LG2, CD3E, RNF168, PSMB11, TNFSF4, ST6GAL1, LIG4, SLPI, BAD, CYCS, STAT5B, JUND, IMPDH1, MALT1, PNP, IGHG1, TNFRSF11A, MYC, SGPL1, FOXP1, TNFSF13, NPY1R,
HCLS1, ITGAD, JAK1, SPPL2A, PRKCQ, LY86, RIGI, TP53, IL21R, GCNT1, DGKZ, SAC3D1, CHRNB2, XRCC5, PRKCH, DAPP1, IL12RB2, LTB, PCSK1, HSD17B11, ST14, FYB1, TRAF1, E2F1, SP3,
LCP2, RHOG, ZNF335, MS4A1, SIGLEC10, SATB1, ARID5B, AHNAK, SIT1, NHEJ1, NFKB1, IL7, IL4R, PHC1, APOE, MYD88, AVPR1A, IL12B, TLR9, HAX1, TESPA1, STK17B, SEMA4A, ERN1, SPIB,
ZBTB32, ZC3H12A, IL7R, PSMB10, IGLL1, CD3D, CRTAM, PTPN22, XRCC6, PIK3AP1, TAP1, CXCR4, IL27, CARM1, NFKBID, TNFRSF14, IL5RA, TNFSF14, FBXO7, MGAT2, IKZF3, LAX1, DLK1, DCK, RASGRP1,
TNFSF11, ATP11C, CREBBP, FLT3, IL31RA, LCK, PLA2G6, PPM1D, ITGAL, CADM1, RSAD2, EPS15, AR, SELENOK, GPR132, MOG, RASSF5, KMT2A, ESR2, SMAD3, PARP14, LTA, MSH2, ITGAM, ERCC1,
IL17RA, IRF4, TET2, TCF3, IFNGR1, SUCNR1, IL6ST, TBX21, TBATA, PTPN9, CD3G, NFATC1, TFAP4, H2AX, CDKN1B, STAT4, CD4, ERG, FOXP3, SKAP2, MAP3K2, TP53BP1, MAP4K3, HAVCR1, GPR15,
CCND3, DBNL, IL2RA, CD86, FOXO3, TANK, PPP3CB, CD37, TXNIP, CBL, RCAN1, BTLA, PTPRJ, PCNA, BACH2, CLPP, RAD50, BCL2L1, BCLAF1, DCLRE1C, GIMAP1-GIMAP5, ORAI1, TNF, CRH, NFKBIA,
SMAD7, CD69, TSLP, BATF, NFAT5, POLB, MARCHF7, STAT6, AICDA, TNFRSF13B, IL2RG, KIT, TIRAP, CLEC6A, TNIP1, PDCD1, HOXC4, ITFG2, ZBTB7B, CD151

Gene list: abnormal lymphopoiesis
atypical formation of lymphocytes and plasma cells from lymphoid stem cells which develop from the pluripotent hematopoietic stem cells in the bone marrow; lymphoid stem cells differentiate into T-lymphocytes; B-lymphocytes; plasma cells; or NK-cells (natural killer cells), depending on the organ or tissues to which they migrate (Mammalian Phenotype Ontology, MP_0002401)
Link: http://www.informatics.jax.org/searches/Phat.cgi?id=MP:0002401
